# Regulation of PLK1 Activity at G2/M Transition

Organism: Homo sapiens
Source: miEAA, miRPathDB Reactome mature

microRNAs (12):
hsa-miR-100-5p, hsa-miR-16-5p, hsa-miR-17-5p, hsa-miR-193b-3p, hsa-miR-200c-5p, hsa-miR-301a-5p, hsa-miR-378a-3p, hsa-miR-550a-3p, hsa-miR-653-5p, hsa-miR-92a-1-5p, hsa-miR-92a-3p, hsa-miR-99a-5p
